Lupus anticoagulant disorder
Homo sapiens, DisGeNET, all sources

UMLS: C0311370
Class: Disease or Syndrome

Score 0.1 to 0.3 (11):
- APOH (apolipoprotein H)
- C1QA (complement C1q A chain)
- C1R (complement C1r)
- COX8A (cytochrome c oxidase subunit 8A)
- F2 (coagulation factor II, thrombin)
- F3 (coagulation factor III, tissue factor)
- F5 (coagulation factor V)
- IRAK1 (interleukin 1 receptor associated kinase 1)
- MTHFR (methylenetetrahydrofolate reductase)
- SPP1 (secreted phosphoprotein 1)
- STAT4 (signal transducer and activator of transcription 4)

Score below 0.1, mostly text-mined (55):
SERPINC1 PROC PC LPA PROS1 VWF KLK3 SH2B2 TRIM21 RO60 ACTB ANXA5 APC EMD F8 F10 GCY GPI LCT SERPINE1 PLG BTG3 C4BPA C4BPB CALR
CDSN CPD CRP F11 F12 CFH HLA-DMA HLA-DQB1 HLA-DRB1 HMGB1 IL6 KLKB1 MBL2 SERPINB2 SERPINF2 PON1 PRH1 PRH2 PRL SSB TAT TFPI VTN PROCR HEY1
IL23A IL17F IL23R MIR223 C20orf181
